# Dicloxacillin

Organism: Homo sapiens
Source: Harmonizome dataset CTD Gene-Chemical Interactions
Set type: chemical
Association: gene-chemical associations by manual literature curation
Measurement: association by literature curation

A penicillin that has formula C19H17Cl2N3O5S. (Chemical Entities of Biological Interest Ontology, CHEBI_4511)

Genes (8):
- ABCB11 (ATP binding cassette subfamily B member 11)
- AGER (advanced glycosylation end-product specific receptor)
- CYP3A4 (cytochrome P450 family 3 subfamily A member 4)
- GPT (glutamic--pyruvic transaminase)
- HMGB1 (high mobility group box 1)
- ICAM1 (intercellular adhesion molecule 1)
- IL4 (interleukin 4)
- NR1I2 (nuclear receptor subfamily 1 group I member 2)

Link: http://ctdbase.org/detail.go?type=chem&acc=D004009
